Organism: Mus musculus
Source: Alliance of Genome Resources disease annotations
Evidence codes: IEA electronic annotation; TAS traceable author statement

Associated genes (1):
- Adamtsl4 (ADAMTS-like 4): implicated, TAS (Adamtsl4<tvrm267>) PMID:26405179 | implicated via orthology, IEA based on ADAMTSL4 (Hsa)

Disease: autosomal recessive isolated ectopia lentis 2
An isolated ectopia lentis that has material basis in homozygous or compound heterozygous mutation in the ADAMTSL4 gene on chromosome 1q21.
Identifier: DOID:0111149
Synonyms: ECTOL2; Isolated Ectopia Lentis, Autosomal Recessive
Parent terms: is a autosomal recessive disease; is a isolated ectopia lentis
